# ZNF146 (zinc finger protein 146)

Organism: Homo sapiens
Source: ChEA3, ARCHS4 co-expression library
Content: the 300 genes whose expression follows the factor's most closely across public RNA-seq samples

Co-expressed genes (300):
G3BP1, PAICS, NPM1, XRCC5, HSPD1, LARS1, TMPO, CCT8, SUPT16H, CSE1L, HNRNPC, SINHCAF, IARS1, SERBP1, LDHB, HNRNPA1, MSH2, DDX21, HNRNPU, IPO7, TARS1, XPO1, HSP90AB1, IPO5, SET,
UBA2, DNA2, SRSF1, SYNCRIP, NONO, NUP205, SLC16A1, LRPPRC, MCM3, PRKDC, NOLC1, HNRNPA2B1, FANCI, CKAP5, ABCE1, HEATR1, NUP155, BUB1B, RAN, MSH6, KIF11, TOMM40, DHX9, WDHD1, DEPDC1,
ARHGAP11A, EIF4B, BUB1, EIF3E, DTL, EPRS1, HMMR, NUDT21, GART, DHX15, CCT7, RRP1B, GLO1, CCT5, CDC25A, NDC1, FUBP1, SSB, PTGES3, CCT6A, CAPRIN1, TSR1, SRP9, EXO1, NCAPG2,
CRIPTO, QSER1, GDI2, MCM4, PARP1, CDC7, EIF3A, MTHFD2, CCT4, LMNB1, SSRP1, HELLS, ENAH, MAD2L1, HMGB3, HAUS6, TTK, L1TD1, EEF1A1, IGF2BP3, RCC2, CCT2, TPX2, CCNA2, TCP1,
CDC6, NCAPG, GINS1, TUBB, HSPA8, RPL4, IGF2BP1, PDCD11, PRPF40A, BCAT1, TFAM, NASP, TERF1, KIF23, CCT3, XPOT, WDR75, CBX3, PSAT1, SMARCC1, NAA15, KPNB1, HNRNPK, RBM12, SAE1,
TNPO1, DEK, ZNF770, TICRR, PLK4, ASPM, USP44, PPAT, POLR3G, ILF2, NARS1, NCAPD2, CSNK2A1, RSL1D1, CANX, XRCC6, ECT2, HSPA9, SPAG5, HDAC2, SKA3, TOMM20, CBX5, POLA1, SMC1A,
NUP160, CHML, JPT2, U2SURP, MDN1, WDR3, LARP4, PHF6, TAF1A, EIF3M, GMPS, DLGAP5, CCNG1, AASS, TOPBP1, CDK1, PHC1, BRI3, NAE1, AGPAT5, TMX1, RACGAP1, KIF4A, MCM10, SEPHS1,
EIF2S3, BLM, NOL11, DLAT, YES1, STIP1, ANAPC1, SF3B3, IDH1, HMGB1, RIF1, TPR, NUP107, ZNF286A, ACLY, NEMP1, SMC2, CDCA7L, KDM1A, NOC3L, URB2, ENO1, MAK16, CAND1, SRPK1,
ILF3, SMC4, MAPK6, MELK, NRAS, DARS2, SMARCAD1, G3BP2, SF3A3, LYPLA1, DNMT3B, MRPL3, CCNB1, BCLAF1, CDCA2, TRIM71, NAP1L1, API5, NAA50, SRSF10, KIF20B, KIF2C, LMNB2, XPO5, DCAF13,
THRAP3, RAD21, YWHAE, DSCC1, TOP2A, BMS1, RFC3, OLA1, GTF3C4, CD24, MCM7, CPSF3, CKAP2, KIF15, MARCHF6, LARP1, KIF20A, GTPBP4, IMPDH2, AHCY, SFPQ, DESI2, LIN28B, RCC1, CNOT1,
URI1, MTHFD1, PSIP1, RPRD1A, EIF4G2, NUP133, NUDCD1, KIFC1, CTPS1, RAD54B, PLS3, MORF4L2, BEND3, KLHL23, NUCKS1, CXADR, ATAD2, NSD1, KLHL15, HLTF, KDM4A, HNRNPF, RRM1, TMEM167A, ITM2B,
SUV39H2, DHFR, PA2G4, BZW1, EIF1AX, ORC1, ZWILCH, SRSF3, ELOCP4, NUP153, KRTAP5-14P, NMTRS-TGA3-1, IGHD1-1, IGHD1-14, IGHD1-20, IGHD1-26, IGHD1-7, IGHD1OR15-1A, IGHD1OR15-1B, IGHD2-21, IGHD4-11, IGHD4-17, IGHD4-23, IGHD4-4, IGHD4OR15-4A
